microRNA set: NNAT
Species: Homo sapiens
Database: miEAA, NPInter mature

microRNAs (38):
- hsa-miR-101-3p
- hsa-miR-1266-5p
- hsa-miR-129-2-3p
- hsa-miR-1294
- hsa-miR-153-3p
- hsa-miR-1914-3p
- hsa-miR-1915-3p
- hsa-miR-217-5p
- hsa-miR-222-3p
- hsa-miR-27b-3p
- hsa-miR-28-3p
- hsa-miR-302a-3p
- hsa-miR-3139
- hsa-miR-3150a-3p
- hsa-miR-3159
- hsa-miR-3175
- hsa-miR-3184-5p
- hsa-miR-3202
- hsa-miR-323a-3p
- hsa-miR-339-3p
- hsa-miR-34a-3p
- hsa-miR-423-3p
- hsa-miR-4276
- hsa-miR-4320
- hsa-miR-504-5p
- hsa-miR-509-3p
- hsa-miR-541-3p
- hsa-miR-556-3p
- hsa-miR-603
- hsa-miR-616-3p
- hsa-miR-636
- hsa-miR-654-3p
- hsa-miR-664a-3p
- hsa-miR-665
- hsa-miR-708-3p
- hsa-miR-770-5p
- hsa-miR-92a-1-5p
- hsa-miR-92a-2-5p
